Curated Gene Ontology annotations of one organism
Evidence codes: EXP inferred from experiment; IDA direct assay; IGI genetic interaction; ISS sequence or structural similarity; TAS traceable author statement

cytoplasm (cellular component, GO:0005737)
- tpi-2 (Triosephosphate isomerase 2): located in, TAS PMID:22773791
- dhaK-1 (PTS-dependent dihydroxyacetone kinase 1, dihydroxyacetone-binding subunit DhaK): located in, ISS
- dhaM-1 (PEP-dependent dihydroxyacetone kinase 1, phosphoryl donor subunit DhaM): located in, ISS
- lin2152 (2-dehydropantoate 2-reductase): located in, ISS
- dhaL-1 (PEP-dependent dihydroxyacetone kinase 1, ADP-binding subunit DhaL): located in, ISS
- nadB (L-aspartate oxidase): located in, ISS

peptidoglycan-based cell wall (cellular component, GO:0009274)
- namA (NADPH dehydrogenase): located in, IDA PMID:20507888

2-dehydropantoate 2-reductase activity (molecular function, GO:0008677)
- lin2152: enables, ISS

ATP binding (molecular function, GO:0005524)
- dhaL-2 (PEP-dependent dihydroxyacetone kinase 2, ADP-binding subunit DhaL): enables, ISS
- dhaL-1: enables, ISS

D-alanine:2-oxoglutarate transaminase activity (molecular function, GO:0047810)
- dat (D-alanine aminotransferase): enables, ISS

L-aspartate oxidase activity (molecular function, GO:0008734)
- nadB: enables, ISS

O-succinylbenzoate synthase activity (molecular function, GO:0043748)
- menC (o-succinylbenzoate synthase): enables, EXP PMID:24872444

glycerol dehydrogenase (NAD+) activity (molecular function, GO:0008888)
- golD (NAD-dependent glycerol dehydrogenase): enables, IDA PMID:22773791

glycerol kinase activity (molecular function, GO:0004370)
- glpK (Glycerol kinase): enables, ISS

magnesium ion binding (molecular function, GO:0000287)
- golD: enables, IDA PMID:22773791
- dhaL-2: enables, ISS
- dhaL-1: enables, ISS

manganese ion binding (molecular function, GO:0030145)
- golD: enables, IDA PMID:22773791

phosphoenolpyruvate-glycerone phosphotransferase activity (molecular function, GO:0047324)
- dhaK-1: enables, ISS
- dhaM-1: enables, ISS
- dhaK-2 (PTS-dependent dihydroxyacetone kinase 2, dihydroxyacetone-binding subunit DhaK): enables, IDA PMID:22773791
- dhaM-2 (PEP-dependent dihydroxyacetone kinase 2, phosphoryl donor subunit DhaM): enables, IDA PMID:22773791
- dhaL-2: enables, IDA PMID:22773791
- dhaL-1: enables, ISS

phosphoenolpyruvate-protein phosphotransferase activity (molecular function, GO:0008965)
- ptsI (Phosphoenolpyruvate-protein phosphotransferase): enables, ISS

pyridoxal phosphate binding (molecular function, GO:0030170)
- dat: enables, ISS

ribose-5-phosphate isomerase activity (molecular function, GO:0004751)
- rpiB (Ribose-5-P isomerase B): enables, IDA PMID:22773791

triose-phosphate isomerase activity (molecular function, GO:0004807)
- tpi-2: enables, IDA PMID:22773791

D-amino acid catabolic process (biological process, GO:0019478)
- dat: involved in, ISS

gluconeogenesis (biological process, GO:0006094)
- tpi-2: involved in, TAS PMID:22773791

glycerol catabolic process (biological process, GO:0019563)
- golD: involved in, IDA PMID:22773791
- golR (HTH-type transcriptional regulator GolR): involved in, IDA PMID:22773791

glycerol metabolic process (biological process, GO:0006071)
- glpK: involved in, ISS

glycolytic process (biological process, GO:0006096)
- tpi-2: involved in, TAS PMID:22773791

obsolete D-amino acid biosynthetic process (biological process, GO:0046437)
- dat: involved in, ISS

positive regulation of DNA-templated transcription (biological process, GO:0045893)
- cspLB (Cold shock-like protein CspLB): involved in, IGI with UniProtKB:Q7ANX6 PMID:23952475

regulation of DNA-templated transcription (biological process, GO:0006355)
- golR: involved in, IDA PMID:22773791

Organism: Listeria innocua Clip11262
